Organism: Homo sapiens
Source: Harmonizome dataset Pathway Commons Protein-Protein Interactions
Set type: interacting protein
Association: protein-protein associations from low-throughput or high-throughput protein-protein interaction data
Measurement: association by data aggregation

Genes (82):
ARHGAP35, ARID1A, ARNT2, ATF7, BCL11A, BCL6, CACNA1A, CDK2AP2, CSMD1, DDX6, DNAH9, DROSHA, DUSP26, E2F3, EBF1, EHMT1, EIF2AK3, EIF4ENIF1, ELF1, EPHB6, ERCC5, FKBP5, HDAC4, HDAC5, HDAC9,
HELZ2, HNF1A, HSF1, HSF2, IDI2, KDM2A, KIF13B, KMT2B, LPAR2, LPAR4, LSM1, MAP2K6, MAPK1, MAPK14, MAPK3, MAPK8, MAPK8IP3, MED23, MTMR6, MYO15A, NCOR2, NKRF, NRF1, NUDT21, OLA1,
OSBPL1A, PANX3, PARP12, PCDH9, PLPP3, POU2F3, PPARGC1A, RABEP1, SAE1, SENP7, SESTD1, SIN3A, SLC27A5, SMARCA4, SMO, SPEN, SPTLC2, SUGT1, SUMO1, TARBP1, TBL1XR1, TIMM13, TNFRSF8, TRAF3IP3, TRIB3,
UTP6, WDR35, WNK4, WNT16, YY1, ZMYND8, ZNF443

Set: HSF4
heat shock transcription factor 4. Heat-shock transcription factors (HSFs) activate heat-shock response genes under conditions of heat or other stresses. HSF4 lacks the carboxyl-terminal hydrophobic repeat which is shared among all vertebrate HSFs and has been suggested to be involved in the negative regulation of DNA binding activity. Two alternatively spliced transcripts encoding distinct isoforms and possessing different transcriptional activity have been described. [provided by RefSeq, Jul 2008] (NCBI Entrez Gene Database, 3299)
Link: http://www.ncbi.nlm.nih.gov/gene/3299
